# protein C-linked glycosylation

Organism: Rattus norvegicus
Source: Gene Ontology annotations
Aspect: biological process
Evidence codes: IEA electronic annotation; ISO sequence orthology

A protein glycosylation process in which a carbohydrate or carbohydrate derivative unit is added to a protein via a C atom.

Genes annotated directly (1):
- Dpy19l1 (dpy-19 like C-mannosyltransferase 1): involved in, IEA; ISO

Identifier: GO:0018103
Synonyms: protein amino acid C-linked glycosylation
Parent terms: is a glycoprotein biosynthetic process
